Disease: primary autosomal dominant microcephaly 18
Species: Mus musculus
Database: Alliance of Genome Resources disease annotations
Description: A primary microcephaly that has material basis in heterozygous mutation in the WDFY3 gene on chromosome 4q21.
Identifier: DOID:0070295
Synonyms: MCPH18; WDFY3-related disorder
Parent terms: is a autosomal dominant primary microcephaly
Evidence codes: IEA electronic annotation

Associated genes (2):
- Wdfy3 (WD repeat and FYVE domain containing 3): implicated via orthology, IEA based on WDFY3 (Hsa), bchs (Dme)
- Wdfy4 (WD repeat and FYVE domain containing 4): implicated via orthology, IEA based on bchs (Dme)
